GO term: positive regulation of cholesterol biosynthetic process
Species: Sus scrofa
Database: Gene Ontology annotations
Description: Any process that activates or increases the frequency, rate or extent of the chemical reactions and pathways resulting in the formation of cholesterol.
Identifier: GO:0045542
Synonyms: positive regulation of cholesterol anabolism; positive regulation of cholesterol biosynthesis; positive regulation of cholesterol formation; positive regulation of cholesterol synthesis; up regulation of cholesterol biosynthetic process; up-regulation of cholesterol biosynthetic process
Parent terms: is a regulation of cholesterol biosynthetic process; is a positive regulation of cholesterol metabolic process; is a positive regulation of sterol biosynthetic process; is a positive regulation of alcohol biosynthetic process
Regulates: positively regulates cholesterol biosynthetic process
Aspect: biological process
Evidence codes: IBA biological aspect of ancestor; IEA electronic annotation; ISS sequence or structural similarity

Genes annotated directly (6):
- SCAP (SREBF chaperone): involved in, IBA; IEA
- SREBF2 (sterol regulatory element binding transcription factor 2): involved in, IEA
- ABCG4 (ATP binding cassette subfamily G member 4): involved in, IEA
- FGF1 (fibroblast growth factor 1): involved in, IEA; ISS
- SREBF1 (sterol regulatory element binding transcription factor 1): involved in, IEA; ISS
- PAQR3 (progestin and adipoQ receptor family member 3): involved in, IEA
